Organism: Homo sapiens
Source: miEAA, miRPathDB GO Biological process mature

microRNAs (4):
hsa-miR-133a-3p hsa-miR-18a-5p hsa-miR-199a-5p hsa-miR-6886-3p

microRNA set: positive regulation of heart contraction
